Gene set: exodermis
Species: Homo sapiens
Database: Harmonizome dataset TISSUES Text-mining Tissue Protein Expression Evidence Scores
Description: A layer of the outer living cortical cells of plants that takes over the functions of the epidermis in roots lacking secondary thickening. (BRENDA Tissue and Enzyme Source Ontology, BTO_0002240)
Set type: tissue
Association: protein-tissue associations from automated text-mining of biomedical literature
Measurement: association by text-mining

Genes (14):
NLRX1, TOM1, DHPS, ATN1, PRODH, ABCG1, GUSB, CBS, IDH2, GLUL, ITGA2, MGAM, ACP3, F2
